Organism: Homo sapiens
Source: ChEA3 tissue library, pancreas
Content: genes co-expressed with the factor in samples of this tissue

Co-expressed genes (300):
RP11-749H20.3, ZNF814, ADAMTSL3, TBC1D8B, MIPOL1, ZSCAN30, CTC-281F24.3, MROH7, FBXO15, NOPCHAP1, KIAA1328, RPAP2, INTU, ODF2L, AP002962.1, RP3-449O17.1, NRDE2, SPDYE10, CROCCP3, FCRL5, SLC71A3P, SPDYE3, ZNF37BP, STAG3L2, BLOC1S6,
RILPL1, EFCAB6, ZNF383, SCAND2P, RP11-526A4.1, MAB21L3, GABPB2, AL354822.1, TMEM212, TPRXL, AC005086.2, CATSPER2, ASTN2, ADAM32, SLFN12L, ANKRD36B, LINC02210, TSLIG3C, ZNF713, GSG1, SZT2, PCDHGA8, KPNA5, CASP16P, STAG3L3,
FAM228B, KCNJ14, CARD14, FCAR, CCDC169, DNASE1, STRC, CFLAR, XRCC2, ZNF26, SLC35E3, HINFP, ZNF169, SFT2D2, ATP9B, C5AR2, CICP27, C3orf62, ZNF785, INSL6, NUBPL, ZNF789, TMEM45A, SLC26A8, AL691477.1,
MYLK3, N4BP2L2, BAZ2B, FRK, ADGRD2, TMEM182, AL365202.1, SULT1B1, MPV17L, EPPIN, AC156455.2, C2orf92, LCLAT1, ZNF665, RP1-76C18.1, CYP3A5, RP11-616K22.1, NUTM2G, PCBD2, CTD-2583A14.11, RP11-229P13.2, CTB-159G17.3, FAM227A, GK5, EFHC1,
SLC9A4, AC017081.1, AC017081.3, ASB3, AC004824.1, AC004824.2, MORC4, USP8, SPDYE1, POLR2J3, PEAK1, ZFC3H1, TRPV3, OPA3, ZNF101, SPDYE11, AL354828.2, OR7E128P, IL12RB1, CCDC200, LDHAL6CP, PDZD7, ZNF471, AC004953.1, CFAP74,
NECTIN4-AS1, RASEF, ANKRD36, SRGAP1, ANKS3, NBPF9, ZNF891, ENOSF1, CCDC146, SLC2A11, RP11-454F8.2, RNPC3, ORC4, PABIR3, ZBTB8A, SPDYE9, ZNF587, NKTR, SFXN2, CLK3, SPDYE16, PGM5P2, PLA2G4B, ZNF70, FBXW12,
ZNF440, HTN3, HTN1, RP11-974F13.5, BCAS3, AKAP9, SCART1, AC093826.1, ZNF611, ZNF7, RP11-333E13.4, CCDC144BP, CROCCP2, IQCF3, TBC1D32, PROSER3, USHBP1, AC009060.1, POU5F2, CEP89, TMEM106A, RDH13, OR7D2, SPTLC3, C4orf36,
SPDYE5, NEB, CCDC122, CATSPERG, POLR2J2, WDR97, FSIP2, AC073657.1, GTF2IRD2, ZNF8, GOLGA2P5, TRIM73, ELMOD3, DUSP18, VWA5B1, LASP1NB, TSPAN10, CCDC90B, ACSF3, PA2G4P4, EP400P1, KCTD19, AP000347.2, HTR3B, XPNPEP3,
TCF23, HERC2P9, CCDC171, WASH6P, NIBAN3, ZNF829, NADSYN1, AC092933.4, TRIM52, ZNF674, CHST12, FAM106A, AC131263.1, ZNF37A, PIGL, TMEM266, PHB1P19, VPS13B, PDE6A, TRAPPC12, PACRGL, LRIG2, RAD51D, SLC52A1, MYCBPAP,
ZBTB8B, EMC3-AS1, ARL17B, RP11-252A24.2, IGHVII-30-43, SYNE2, SYT15, CYP46A1, PDE4C, CYSLTR1, EPB41L4A, AL023875.1, SAG, ZNF500, METTL2B, RRN3P3, LRRC57, ZC3H12D, RP11-111M22.2, ABCB9, ANKMY1, SPN, RPS6KA5, AF111168.1, RPL32P3,
ASPA, TFPI, XKR9, ALPK1, MMS22L, PNN, ZNF556, ZNF224, PRSS27, GYG2P1, RP11-1264N5.1, ZNF506, GTF2IP20, CABP4, CYP1A2, AC073052.1, RP11-583F2.1, ESCO1, AC007326.1, GCC2, TCEANC2, FAM241A, ANKDD1A, SLC51A, ZBTB25,
PSPN, CCDC57, SEPTIN7P2, ZNF527, MORN3, CFAP54, FBXL20, EHMT1, KIF6, EGFL8, WFDC11, BORCS8, CTD-2206N4.4, C1orf167, PLEKHA5, ING5, CCL16, KCNG4, RP11-551L14.4, ZNF765, NXNL2, OR4A14P, AC141586.5, RBM25, NANOG

Transcription factor: ZNF233 (zinc finger protein 233)
